# mir-683

Organism: Mus musculus
Source: miEAA, miRBase Family precursor

microRNAs (2):
mmu-mir-683-2 mmu-mir-683-1
